lipid glycosylation
Homo sapiens, Harmonizome dataset GO Biological Process Annotations 2025

Covalent attachment of a glycosyl residue to a lipid molecule. (Gene Ontology, GO_0030259)

Link: http://amigo.geneontology.org/amigo/term/GO:0030259
Set type: biological process
Association: gene-biological process associations from curated gene annotations
Measurement: association by literature curation

Genes (9):
- ABO (ABO, alpha 1-3-N-acetylgalactosaminyltransferase and alpha 1-3-galactosyltransferase)
- B3GALT1 (beta-1,3-galactosyltransferase 1)
- GBGT1 (globoside alpha-1,3-N-acetylgalactosaminyltransferase 1 (FORS blood group))
- ST3GAL4 (ST3 beta-galactoside alpha-2,3-sialyltransferase 4)
- A3GALT2 (alpha 1,3-galactosyltransferase 2)
- GLT6D1 (glycosyltransferase 6 domain containing 1)
- GBA1 (glucosylceramidase beta 1)
- ST3GAL2 (ST3 beta-galactoside alpha-2,3-sialyltransferase 2)
- GBA2 (glucosylceramidase beta 2)
